Organism: Homo sapiens
Source: Harmonizome dataset DISEASES Experimental Gene-Disease Association Evidence Scores
Set type: disease
Association: gene-disease associations by integrating evidence from experimental studies
Measurement: genetic association by data aggregation from genome-wide association and other genetic association studies

Genes (56):
- ZNF429 (zinc finger protein 429)
- GLT6D1 (glycosyltransferase 6 domain containing 1)
- LYZL2 (lysozyme like 2)
- AJAP1 (adherens junctions associated protein 1)
- ABCG2 (ATP binding cassette subfamily G member 2 (JR blood group))
- RPS6KA2 (ribosomal protein S6 kinase A2)
- TRIB2 (tribbles pseudokinase 2)
- EDNRA (endothelin receptor type A)
- CDKN3 (cyclin dependent kinase inhibitor 3)
- ADAMTS3 (ADAM metallopeptidase with thrombospondin type 1 motif 3)
- EPHX2 (epoxide hydrolase 2)
- NPY (neuropeptide Y)
- SPSB1 (splA/ryanodine receptor domain and SOCS box containing 1)
- ATPSCKMT (ATP synthase c subunit lysine N-methyltransferase)
- ATXN7L1 (ataxin 7 like 1)
- WSB1 (WD repeat and SOCS box containing 1)
- MPZL2 (myelin protein zero like 2)
- ADGRE1 (adhesion G protein-coupled receptor E1)
- PROM1 (prominin 1)
- PLPPR5 (phospholipid phosphatase related 5)
- ZNF98 (zinc finger protein 98)
- RWDD3 (RWD domain containing 3)
- BOC (BOC cell adhesion associated, oncogene regulated)
- SIDT1 (SID1 transmembrane family member 1)
- LZTS1 (leucine zipper tumor suppressor 1)
- NT5DC1 (5'-nucleotidase domain containing 1)
- LPAR3 (lysophosphatidic acid receptor 3)
- ABCB5 (ATP binding cassette subfamily B member 5)
- PHTF2 (putative homeodomain transcription factor 2)
- TNFRSF6B (TNF receptor superfamily member 6b)
- NFASC (neurofascin)
- ELF4 (E74 like ETS transcription factor 4)
- PCDH9 (protocadherin 9)
- SGK1 (serum/glucocorticoid regulated kinase 1)
- MMP16 (matrix metallopeptidase 16)
- EXOC2 (exocyst complex component 2)
- CTNNA3 (catenin alpha 3)
- FZD1 (frizzled class receptor 1)
- IL17D (interleukin 17D)
- ABRA (actin binding Rho activating protein)
- DYM (dymeclin)
- ANKRD12 (ankyrin repeat domain 12)
- CHST9 (carbohydrate sulfotransferase 9)
- SLC25A10 (solute carrier family 25 member 10)
- TGFBR2 (transforming growth factor beta receptor 2)
- WWOX (WW domain containing oxidoreductase)
- MAP3K7CL (MAP3K7 C-terminal like)
- KRT8P11 (keratin 8 pseudogene 11)
- SCN9A (sodium voltage-gated channel alpha subunit 9)
- ZNF804B (zinc finger protein 804B)
- MYO16 (myosin XVI)
- MPPED2 (metallophosphoesterase domain containing 2)
- MTMR4 (myotubularin related protein 4)
- APBB2 (amyloid beta precursor protein binding family B member 2)
- ISL1 (ISL LIM homeobox 1)
- LIN7A (lin-7 cell polarity scaffold A)

Gene list: tooth disease
